# Stat6

Organism: Mus musculus (genes given as human orthologs)
Source: Harmonizome dataset JASPAR Predicted Mouse Transcription Factor Targets 2025
Set type: transcription factor
Association: target gene-transcription factor associations predicted using known transcription factor binding site motifs
Measurement: association by computational motif search

signal transducer and activator of transcription 6, interleukin-4 induced. The protein encoded by this gene is a member of the STAT family of transcription factors. In response to cytokines and growth factors, STAT family members are phosphorylated by the receptor associated kinases, and then form homo- or heterodimers that translocate to the cell nucleus where they act as transcription activators. This protein plays a central role in exerting IL4 mediated biological responses. It is found to induce the expression of BCL2L1/BCL-X(L), which is responsible for the anti-apoptotic activity of IL4. Knockout studies in mice suggested the roles of this gene in differentiation of T helper 2 (Th2) cells, expression of cell surface markers, and class switch of immunoglobulins. Alternative splicing results in multiple transcript variants.[provided by RefSeq, May 2010] (NCBI Entrez Gene Database, 6778)

Genes (2500):
SYCP3, PRAMEF7, VN1R5, DEFA6, PRL, SPIN2B, ZNF34, EIF1AY, ALYREF, OR5B3, KLK1, MSANTD5, OR8G5, TAS2R14, OR5P2, SSX4B, OR8K3, CDC5L, MRGPRX1, OR4C15, SERPINA3, GZMB, ZNF429, OR4A16, CLDN34,
CSTA, OAS1, OR2AG2, RNASE3, KLRC1, SPOP, FAM9B, OR14C36, OR5H15, OR7G1, CYP3A5, PCDHB5, TRIM5, MAGEA10, OR8H3, RBMY1D, OR5AN1, ZNF233, KRTAP4-5, GBP6, IFNA7, SLCO1A2, PRSS2, RDH16, S100A9,
GSDMC, POTEA, SLC22A9, CES1, OR2AK2, OR10AG1, ZNF780A, OR10A3, CWC22, OR4B1, OR4X2, FBXW12, REG1B, OR7G2, OR2T5, VN1R4, NAT8, ZNF845, CHIA, OR4C46, KRTAP10-11, CD209, MAGEB6, SEMG2, SERPINA1,
HSD3B1, TAS2R10, AADACL4, SENP2, OR2A1, UGT1A7, CD200R1, ZNF724, SERPINB9, OR5T2, OR2H1, CCR1, TCL1B, OR5T3, OR14A2, LOC107987479, CLEC4C, OR10Q1, H2BC13, SLC38A1, ANG, PCDHB4, FPR2, OR5D3, SULT2A1,
OR8D1, OR5K3, PZP, FMO4, TAS2R13, OR7E24, KHDC1L, H2AL3, H2BC4, MNDA, OR7A17, OR4D10, IFIT1B, OR2T7, OR4L1, KRTAP13-3, LILRB5, NLRP9, KLRB1, ERVFRD-1, KRTAP5-2, PPP1R2B, OR1N1, CYP4F8, EIF4A3,
RLIG1, PLSCR1, CYP4F2, RPL35, OR4E1, OR51B6, SPATA31F1, NLRP1, GSTM1, HAVCR1, KRTAP4-3, ADAM20, APOL3, BCL2A1, PHF11, OR7D4, OR11H4, OR4F17, LACTBL1, PMEL, ALPP, SERPINB6, GBP2, OBP2B, NLRP4,
DMTF1, CRTAM, UNC93A, SLFN12L, ACOT1, KNG1, IQCJ, OR5AL1, MS4A6A, OR5AC2, SPAG11A, SPINK9, KCNJ15, OR5P3, SELENBP1, ZNF775, H4C15, RGS18, SLFN11, GAL3ST3, PRR23B, TCEAL6, BCHE, OR4D2, CLEC10A,
OR5B12, OR4S2, MAGEB5, AKAP17A, PDZD2, GIMAP5, OR4C45, POM121L12, OR10X1, SP8, OR51E2, INS, ID3, AKR1B10, RCSD1, OR56B1, AIFM2, ATP13A3, FOXR2, DNAAF3, OR4C11, ATP6V1H, PPA2, SLC48A1, ATG4A,
OR5V1, OR8K5, TRIM43B, LRRN4, PPP4R3C, CKMT2, BCL11B, IL17F, SPDYE21, DNTT, OSR1, CAPNS2, OR2Y1, TMEM209, SSMEM1, COL3A1, CXCL3, CLCA4, ZCCHC17, PSMD9, IZUMO3, TRAPPC1, KRTAP11-1, HAMP, CUL1,
DDX59-AS1, NDUFB11, FRMPD3, TSC22D4, OR2AP1, CSNK2A2, SERPINB3, OR6C70, OR5K2, UCMA, CXADR, TMT1A, PEMT, SLPI, TNNI3, NATD1, UGT1A6, NMI, CALML5, HOXB6, CLCN4, CLCNKA, EQTN, GLIPR1L1, RPLP1,
GSDMA, SPINK1, PCDHGA6, VWA5A, SUCLA2, METAP2, ANKRD34C, ADRA1B, LRRC37A2, RNF150, OR10G9, LDLR, BCL9, ANKEF1, GCLM, PPP1R16A, ERGIC1, CHAC2, ERCC5, SEPSECS, TES, KCNMB3, OR5D16, NAF1, TGIF2LY,
CARNS1, OR51F1, SELENOP, CLVS1, OR51C1, POLR2G, SNAPC5, LOC112694756, TSACC, CCT3, SPAM1, OTOGL, SERPINB1, LCE5A, TAC4, RGS20, DSPP, LMOD3, TIMM22, MMP12, DPEP2, TTR, CCDC136, ECM2, DCAF15,
MSN, ESAM, OR10G2, TEAD2, OR1F1, SSC4D, HAO2, MRPL37, GDAP1L1, TIMMDC1, OR52N2, TP53RK, KRTAP15-1, CHAMP1, DLC1, ERMARD, DYNLT2, ZWINT, DHX34, SLC9A4, NPRL2, ADH7, ELF4, OR5W2, EPPIN,
OR2A25, OR10H2, OR4C16, CDPF1, MAIP1, OR5D18, CLEC2D, MBD4, CPLX4, IDI2, CD300LF, TCEA1, TUBB3, MYO1E, LARP7, THEM5, NOP14, IRF8, ACER2, VGLL1, FSCB, ZNF892, CD40LG, CNTROB, GSKIP,
MS4A5, ACSM5, FHIP1A, OR4C12, MMP1, OR6C76, VMA12, TIRAP, MYCN, FAM170A, SRP54, PHYHD1, GSTT2, TEKT3, OR6B3, HNMT, DAPP1, OR6C6, CA2, CLEC4M, CCER1, WNT8B, LSM2, TIGD4, SCG5,
OR52R1, SLC28A2, CD55, RABEP2, PRSS55, TNNC1, EEA1, PIR, IRGM, FEM1C, SUZ12, AAR2, UBE2F, HSPA14, GIMD1, RABL3, GTF2E1, TAFA1, ELP2, ABCA4, KCNK2, OVCH2, RWDD1, OR8B12, MRPL44,
WDFY1, CYP4F12, SEPHS1, ANKRD37, CST9L, STEAP3, AGMO, TANK, NME6, ITPRID1, LIX1, TRAM1L1, HDDC2, SOAT2, APH1B, RNASET2, MPEG1, RBBP8, IL18RAP, TNFRSF11B, DBH, PNKP, SLC41A1, DYNLT4, ADHFE1,
TEX38, ARAP1, ECSCR, TTC23, OR3A1, FHL5, PPY, CES5A, IZUMO1, RETNLB, DONSON, SLC17A6, ABHD16A, LAMTOR5, DMRT2, GABRB2, ARF6, IFT56, GDAP1, OR56A3, PIGN, RELCH, FN3KRP, OR51B4, TMC4,
NAA60, OR1R1, AHSP, MYCBPAP, SMIM40, CS, STC1, SEL1L2, FCAMR, OR5M1, OR6K3, OR5M11, AKR1E2, PAGR1, BDNF, KLK6, TSPAN31, OVOL3, IFITM10, VANGL2, PCDHB6, PCDHA9, SLC12A5, CHCHD4, BEX3,
MYSM1, ARPP19, OR4K15, OR4C3, OR51V1, GTPBP10, ALDH1A1, UCN3, HEATR3, TXNIP, SLC19A1, TAAR1, MYBBP1A, XRN2, CATSPERE, H2BC15, MOGAT1, TRIM22, ASTN1, SERPINA12, H1-2, P2RY14, MS4A2, P2RY12, GALNTL6,
LGI1, LENG1, CALCRL, PRLR, FTMT, SHROOM2, GPR161, ACVR2B, PRR16, PCDH12, RNF14, KPNA2, TAGAP, SGO2, UBTFL1, MRPL33, OR52P1, SLC7A2, OR6N2, OR4F6, SPRY1, PRDX5, ARL9, NKX2-3, TNFAIP1,
IFT20, ASB4, FRRS1, TMEM225, H2AB2, POLR2C, SH3BGRL2, FREM3, EPS8, SNRPF, OVGP1, OR51F2, CTXN2, PLAC1, KIFAP3, CYP2A7, INTS8, HOMER3, OR2W3, CCDC91, ZNF446, ABCA9, ERI3, CALHM5, RBM8A,
DENND4A, KIAA0825, SLF1, VIT, RCAN2, USP24, PPP1R42, TANGO2, ARVCF, DDI2, LSG1, TNFRSF10D, ESPL1, MAGEB2, PMP22, ITSN2, PHYKPL, PPP6C, SDR16C5, SH3BGRL, QPCTL, GRXCR2, MRPL13, NANS, CD59,
GSDME, BRINP3, ANXA10, MPG, TADA2A, PSMB10, OR2A2, COASY, PLPPR5, DDB2, PCDHGA5, SUPT20HL2, HCST, SLC6A12, FLNC, MYLK2, RARB, GPX8, NCOR1, PIGL, CCL2, PALM2AKAP2, FSTL5, HSD17B4, HSPB9,
WDFY4, VWCE, TAAR8, CCN2, KCNJ13, SAMHD1, PALM3, MPHOSPH9, SGPP2, DNAI3, LIPT1, COQ7, SLC9A2, ACP4, MPZ, POLG2, TXLNA, ILDR1, CYB5R4, MCM5, EYA3, ZNF512, KCNK18, MINDY4, SNAP23,
LRRTM2, CFAP95, STARD8, HOXB3, ACAD10, UNC13D, TLR6, ACKR1, PSMF1, TMEM61, RNF133, SMIM26, SLC52A3, ENO1, NT5C3A, PCDHGB6, SPINK6, RBM3, TG, CEBPZ, NDUFAF7, SLIT3, TRPC6, OR52M1, MUSK,
FDCSP, CCL24, CXCL9, SLC39A10, TNFRSF18, SLC9A7, OR7G3, RFC3, ZKSCAN4, PREX2, OR4A15, ALOX15, NOL6, GABRG1, ATG4B, CBR1, RRN3, GAPDH, SCG2, CCL8, TLCD2, TMEM71, CRAMP1, CRACR2B, SPHK1,
NXPE2, FAM217A, XAF1, RAD51, YPEL5, DNPEP, STING1, RGS9BP, OR8G3, GJB5, OR5M8, SDCBP, ST20-MTHFS, CD69, KTN1, NME7, NAMPT, POLDIP2, MAP2K6, AARS2, BLCAP, SEC23IP, PACRG, PRKN, PCDHGA4,
TSPAN8, OR4K2, ALG3, EEF1AKMT4, LRRFIP2, AMPD2, TNFSF15, CMTR2, OR51A7, NRM, CES2, GPR183, NPHS2, OR5AP2, OR10H3, RAB33B, ARSA, TMEM69, CPSF1, PCDHGA2, TNR, MXRA8, ASCL3, GDNF, IFNB1,
POU2AF2, PTPRC, OR9K2, PRKRA, MYCT1, CREB3L2, ZC2HC1C, MMP8, PLIN4, LMNTD1, GALNT17, TPSB2, STYX, AKAP13, GBA1, SLC9B1, SSR2, GK5, CNTN2, EPHA3, IFNL2, RUNDC1, GFM2, NSA2, AMELX,
PARD3B, LTBP3, SMIM44, NXPH2, AGXT, INTS10, VPS51, ARHGAP18, FLACC1, PDHX, IL36G, ING3, TAS2R46, SMCR8, ZNF510, KRTAP7-1, ARHGAP27, CRIPTO3, CD24, PCDHGB7, AGTR1, OR10G3, DSG1, TDRD1, S100A8,
MSANTD7, H2AZ2, GATA3, CYSTM1, CPA5, SGCG, NUMBL, LDLRAD4, DCPS, PIGG, B3GAT2, MTURN, KRT33A, PLP1, P2RX7, CATSPERB, FGD1, SPDL1, MMACHC, PDCD1LG2, TTC29, PIAS1, EDNRA, CDNF, SLC6A8,
CCDC73, KCNJ2, SOAT1, NSMF, COX18, MAOB, SLC2A2, NUP160, ALDH3B2, KDM5B, GAREM1, MYO15A, FER, SFT2D1, HOXD10, TNRC6A, MYT1, MRPL53, SEC24A, RBFOX1, RNF123, NBAS, SFI1, GOT1L1, HTR3B,
PPM1B, EPHA7, TIGIT, CLEC4A, CDH19, MKS1, RPS16, SLC3A1, FAM177A1, IL20, IBA57, OVCA2, SFT2D3, IL33, MTF2, DCLK1, EXOSC4, TFEC, CETN1, GPR149, MYBPC1, DENND1A, DUSP12, B4GALT3, TTC39B,
BPIFB1, SSRP1, LOXL2, GPR65, OBI1, SLC25A24, TMEM258, FEN1, TMEM184B, MAP2K5-DT, SMTNL1, CGRRF1, SLC10A6, PSMB8, SHC3, ASCL4, CYB5A, SRPX2, TMEM125, CNOT7, AIMP2, TMEM102, HOXC11, ABCB1, FUCA2,
MCM3, IL20RB, ATP13A1, SSTR4, SPINK8, PAFAH2, EZR, APEX2, TACC1, RPA3, UMAD1, SLU7, UPK1A, HID1, MEST, TRHR, TAF7, KIAA2012, PTX4, SOX6, LGSN, DTD1, DRD3, LRRTM3, TNFSF13B,
ZNF503, MYH15, EPS8L1, RFC5, IL17B, SERBP1, GML, CDY2A, DGAT1, MRPS5, EREG, NLRP12, BLNK, NANOS1, PPP1R17, FRMD7, MTM1, BCR, MPHOSPH8, ARTN, CAPN3, OR52N1, HAVCR2, FAM13A, SLC6A20,
OR1A2, CPA4, TEX13D, UBL7, ARG2, PCDHB14, GPR35, PNMA5, ESR1, QARS1, SUGT1, AURKAIP1, PPP2R1B, SLC25A37, OCIAD2, OTUD6A, OSBPL8, TMPRSS5, KCTD16, PROS1, SLC4A2, KBTBD12, P2RX6, BBS1, TMEM26,
CDK2AP2, SERPINB13, MALSU1, TMEM217, GFI1B, ATXN2, EVI2B, OR10AD1, PLA2G2F, RAB2A, NDUFB1, IL5RA, ARB2A, NFU1, PRKD2, LMOD1, PRKAA1, NASP, HMG20A, CLPX, TMEM174, DYNLT1, MRPS33, ACTN3, THRSP,
LINC02268, IGSF9B, TELO2, POLI, ARHGAP25, FGF14, TRIM26, S100B, ACER3, OSTM1, SLITRK2, REEP5, BOK, NAPEPLD, OPTC, SLC10A1, H2AC4, GPAM, IPCEF1, TYW2, NPPC, SERPINA9, TMPRSS11A, CDYL2, CD3E,
ERC2, PSMA7, CILP, ADRB3, NT5E, IWS1, B3GNT7, EFCAB7, OR9I1, AP4E1, MIS18BP1, EIF4E2, ERBIN, SNRNP40, OR52K2, TMEM35A, AFG2B, SLC35E4, EXOSC6, PEBP4, TSLP, OR5AR1, CLRN3, PPP1R14C, JTB,
CFAP20, TTLL6, AWAT2, SPINK7, MGARP, NUDT19, SERPINB2, SPATA45, FAM174C, SLC29A2, HMMR, NUDCD2, DNAI2, CCS, SCARF1, ZMYND19, PTP4A3, CLIC5, TRAF5, SLC10A2, HOATZ, NIPAL4, SLC6A1, MYF5, PLK4,
PPP2R2B, RAB17, PCDHB7, GPR174, GPSM2, NRBP1, KANSL1, OOSP2, PGGHG, HOMEZ, ZNF580, WNK3, HDAC4, SIRPB1, MPHOSPH10, PARD6G, RGS4, IL10RB, H2BC11, TASL, NELL1, GKN2, MRPL40, PEX11B, BMP5,
CHIT1, P2RY10, IL3, OR4P4, LYRM9, SPTAN1, SLCO1B1, RPS6KC1, NIBAN1, ATF7, CD22, BMERB1, EXOC1L, ASPSCR1, PFDN1, CARMIL3, ARMCX3, BPIFB2, KCTD18, GCNT3, PRSS21, SAXO1, HOOK3, VIL1, ITGA11,
CERS2, SLC30A4, CCER2, C8B, TGM1, CDX4, MC2R, TPM1, ZNF326, PLA2G7, EXOC6, LMNB2, ITGAL, DMAP1, CCN5, FOXG1, YPEL3, HMGB4, PGRMC1, MEI4, EIF4A2, OR10Z1, CTXND1, OSTC, OR10D3,
GBP4, DAG1, NF2, IL11RA, PRCC, OR10W1, IP6K1, CASTOR2, PDZD7, OGFOD2, ASB14, PEX12, RDH14, GRK4, FAM168A, HDX, CISH, CD226, SGCB, PHLPP1, PLD4, KIF14, ZNF362, DLGAP2, NDUFAF6,
ADH6, PJA1, RXFP1, CCL11, REXO5, AIRIM, WDR44, SLC35F1, ATF4, CRHR2, SLC25A21, FMO3, STAB2, ZFYVE27, TGM3, PIP4P2, GTF2H4, TSPAN6, DMAC2, RO60, CUZD1, FCSK, VSIG4, MRPL47, SRP9,
FBXO34, PLPBP, BUB1B-PAK6, MED10, PDYN, SYSRN, FBXL4, RTP4, C5, BATF, IMPDH2, USP32, AP3D1, SEMA4B, F7, SPTLC2, OTUD5, EDC3, GPHA2, LDB2, SMCO3, UTP23, CIMIP2A, RIOX1, KCNG4,
POLR1B, SDHAF3, BMP1, WDR20, KRTAP8-1, GSTA5, CD72, LDB3, ISCA1, OPCML, ANKAR, TMEM144, CLPS, SRFBP1, SV2A, MTRFR, AP3S2, ALDH1B1, ATAT1, KMO, ZP2, CMTM2, NCCRP1, EFHB, FSHB,
EFCAB10, DBX2, PSRC1, DCC, HJV, CD3D, ZNHIT3, HAPLN3, TAF4B, HMGXB4, TMEM115, TUB, MSGN1, GPC5, KRTAP3-3, UTP14C, MMP28, TAF13, COL16A1, SH2D2A, SF3A3, SLCO1C1, CYB561D2, PLEKHA1, CCDC81,
SYS1, POU5F2, RIOK2, SLC4A1AP, IL19, PIP5K1A, SLC7A11, PPP1R15A, PLEKHA4, OGDHL, SHPRH, APOA2, KCNJ9, TEFM, IFT140, RRP7A, PLAC8, LDAH, TNFSF18, MRPS23, SEMA4G, DEFB132, TIFA, B3GNT8, CHGA,
RNF41, ODAM, LIME1, FGF23, CTU1, OGT, SLC9A1, PJVK, PTGES2, PFKFB2, OR2L13, NCR1, CCDC180, DYRK2, RBMX2, ITGA3, GPR107, MFHAS1, ANGPT1, TRMU, CES3, PPP2R5A, POLR3F, TCEANC, OR4A47,
SERPINB8, SDK1, FBXL19, BEX2, IKZF3, DUS1L, PMIS2, TRAF3, PIGU, NUMA1, KLHL6, TRIM6-TRIM34, ANXA7, RAB3B, PLA2G12B, AIPL1, OR5F1, GAB3, TOGARAM2, BCL2, CCDC87, ZNF239, FAM237B, JARID2, RADX,
CASR, VTN, CABCOCO1, MYO3B, GPR34, WEE2, IL13RA2, CD1D, TRIM31, KPLCE, ST7L, CUBN, PUS10, HESX1, GGTLC1, IER5, KLF3, XRCC6, SLCO6A1, NR4A1, PNKD, BCKDHA, CXXC1, RNF151, RPS2,
RAP1GAP2, INSL6, ANTXR2, HOXC6, MEPCE, ZCWPW1, SEMA3D, BTBD16, GPR137C, RACK1, CYP7B1, ITGAX, MARCHF1, CDC42EP1, UBR3, ITGB1BP2, PCDHA8, TEC, IDI1, SPICE1, STX17, TMEM37, GSTZ1, LYPLA1, SLC25A17,
SLC38A9, GBGT1, AKAP9, COPS5, LIN7A, TNNT3, AOC1, SEC16A, MS4A3, A1BG, PSPN, CAPN10, TBATA, LRIT2, MYH8, HAPSTR1, MTMR1, ENGASE, PCDHB13, TMEM106B, CHRNA9, SOS1, SFTPD, BORCS5, FOXC2,
PLIN2, PAPSS1, UQCRH, CCP110, GRID2IP, PHF6, GATAD2A, GPR179, UCP2, LAPTM4B, CHORDC1, UQCR10, ZMAT5, FTL, PCDHA4, OLFM3, HS3ST5, CHCHD5, CCL17, ECI2, FLOT2, KRT7, GLMN, BTLA, OR8J3,
RIN3, YES1, MMP13, RAG1, IFTAP, RSL1D1, MLLT11, BTF3L4, EPB41L2, BTBD3, SRPRA, SPOCK3, TNP2, POT1, PLAGL1, WFDC5, PLXDC1, SNRPD2, NCOA3, EXPH5, EMC3, FANCD2, PLCH1, KLHL41, FUCA1,
PRKD1, CDH13, OR52E5, KCNE2, ATOSB, TEX13B, SYNE1, LPA, PSMD2, PICK1, EPSTI1, LRTM1, NTN4, PLCB1, PRG2, ACTL10, FRMD8, IL17D, HMX2, NUTF2, FBXO7, CCDC93, MRPL1, RAVER2, FCER1A,
OTP, RASGEF1A, GAPT, PHGDH, CSN1S1, PRR15, SPRY2, MLH3, SYT8, MYL3, LRRC8D, RBM10, SLTM, OR8U1, UGT2A1, MTERF1, CCDC198, HSD3B7, POGLUT2, COL5A2, SSBP3, CCL7, OR13F1, BAZ2B, MARCHF7,
FBXO43, RPGRIP1, RAB5A, MOV10L1, ERICH3, OR51Q1, ARL14EPL, CGN, PAM16, OR51L1, DEFB131B, EGFL7, PRR5L, VPS33A, CMYA5, IPO11, PDSS2, RGS8, GFRAL, PMP2, FGF10, CCL23, COQ4, CYLC1, CEACAM20,
SLC38A4, PLPP5, ACAN, PM20D1, SIGLEC15, HTRA4, ADI1, OR2L8, DDC, HSPA1B, ZNF688, KLHL24, PNPLA8, PPT1, INPP5D, ESX1, AHSG, SCN7A, GRHL3, FAM161B, COQ6, SCAF1, TAS2R41, C1GALT1C1, ZNF226,
CCNA1, RNASE4, OLFML1, CIMIP7, PSAT1, WDR55, MAP4K2, TSHZ1, VLDLR, OR4K5, GPR15LG, POU3F3, CD200, B3GALT2, RFT1, THOC2, THBS2, H2BW1, IGF2BP1, LZTFL1, AKIRIN1, OR9Q1, DMD, RCC2, MDH1B,
FASTKD2, VEGFC, MS4A13, PFKFB4, CTAG1B, BUB1B, PSD3, INA, GPX2, DENND3, TSNAX-DT, PROC, RNF113A, KLRK1, SEZ6L, CTSG, ACOT6, IGBP1, MAP3K19, FMNL3, PDPK1, DUSP6, HLA-DMB, KPNA1, ESS2,
IL16, GORAB, LRRC49, CXCL10, DIAPH3, CYP4B1, FOXN3, MRPL45, ZC4H2, CNGA4, PATE1, CSK, H1-1, BBS7, HSBP1L1, HEMGN, STK36, FBXL22, CCDC54, TYRO3, ZDHHC18, SULT1C3, TYRP1, RTCB, USP36,
CHST8, PIH1D1, TLL2, TLR8, AGA-DT, VEGFD, STRIT1, CPAMD8, UFL1, CEP89, SMIM12, MIA3, DLG1, ERN2, CCDC191, CDCA8, DCAF11, GNRHR, IRF2BP1, RLIM, LAMA1, MEF2D, PES1, CPA6, VPS45,
CHCT1, TSGA13, HAAO, NAIF1, OR4F29, PTPRD, ATOX1, RIGI, KRT18, TOP3A, SPACA1, WDR25, WARS1, TFCP2, PET117, KAT14, SERPINA7, GDF10, ALDH16A1, SLC25A34, GLYAT, DNAJC5, UBAP1L, H2AC1, SLITRK5,
RRAD, TMOD1, MIPEP, MTX1, MEI1, ARHGEF25, PTPN5, WRN, DHRS7, CNDP2, PHACTR1, CRYBG3, NDST4, DYNLL1, PCCB, RBP3, MAPKAP1, ALPK3, PARD3, DUS4L, POLK, CDH9, BICRA, SLC5A8, ATP5MF,
HNRNPC, ZPLD1, TUSC3, RPL29, QPCT, ABCG8, VSIG2, BCL2L14, HNRNPR, SLC35G1, OR5B21, ZNF274, ADCYAP1, FAXC, LRRC8E, CLCN5, BHLHE40, TMEM35B, SND1, TRMT9B, DNAJC9, SPTLC1, NEDD8, BTNL2, IL1R1,
ZIC3, TMEM242, GSG1L2, IL22, PTGES3L, MLYCD, ELP4, IMMP1L, SRARP, OR10V1, PKLR, SLC16A4, PELI1, EVX2, KRT36, SCD, VPREB1, CHUK, PCDHGA1, LRRC9, RPL23A, SRCAP, CNOT6, HECTD1, ENOX2,
TRIM66, PCNT, ZDHHC11, MAPK7, ZNF800, RPL13A, FEZF2, PWP1, S1PR2, USP44, TMEM39A, CIITA, ARHGDIB, CTDSP2, SLC13A4, E4F1, PGP, OR10S1, DDB1, TKFC, BTG4, MICU3, CA7, ZYG11A, GGA1,
TAS2R42, UBE2T, GAS7, SMAP1, FAM170B, SOX15, DTWD1, FAM227B, ZC3H4, TAGLN3, PTHLH, SLC37A4, DYNC2H1, DCUN1D5, SAR1B, OSCAR, CETN2, CAPN13, BZW2, KERA, ATG14, PLCG2, TMEM273, ZKSCAN1, RIN2,
RIC8A, CACNB3, PTER, ZNF18, IL9, PCLAF, KLHL12, ZNF329, RARRES2, CD52, TMEM176B, LRRC39, LYG1, DPEP1, PLAA, H2AP, SMARCE1, TMX1, TMEM17, TRPT1, NUDT22, FZR1, ALKAL2, ENPP3, HABP4,
VDAC2, MTFR2, MYO1G, GRIN2D, CES4A, ING4, TMPRSS3, ZNF623, PPIL1, KCNK13, CPNE2, CDH26, CUEDC2, PECR, TMEM169, SSUH2, ACTA2, SLC13A2, ARHGAP9, LSAMP, SF1, MNS1, RPS15A, P2RX3, LIAS,
MMP25, CMTM3, TNIP2, CHFR, DYNLT2B, THSD8, IFRD2, SFT2D2, KIF18B, PHACTR2, IDO2, GPR55, HYOU1, GGA2, DYNLT3, ARMC3, TMEM191B, GPR52, PDE6B, PRMT2, MYL1, TXNDC11, KCNJ12, TSFM, PERM1,
NR2F2, KDM5A, UTP11, ZNG1F, SMCO2, SMOC2, LCN8, TMEM163, ATP2C2, HOXA1, ZNF7, TTC39A, COLGALT2, RAD51D, HSD17B11, MCM3AP, RTTN, ASCC2, NOD1, FOXI2, PDCD6, GEMIN6, LAMB1, EXT2, MYL6B,
MOAP1, TOP3B, EFCAB13, ACOD1, ADGRF1, MARCHF11, AMBN, KIFC2, TMEM276, ZFTRAF1, GPR108, OR52A5, MOCOS, NRBF2, SNAI2, SENP6, CTSD, TAS2R4, UBE2L5, LRRC74B, TXLNB, CCIN, TMEM132B, NAPSA, UBE2N,
U2SURP, ZMPSTE24, ISOC2, PMAIP1, CDK3, CDH12, RBM18, EIF3J, OR5M3, TRAIP, TBC1D7, ACOX3, LNPK, TREX1, FOXA3, CYCS, MMD, KIAA0040, IPO8, LYZ, SAFB2, RPH3AL, SLC18A1, RAB43, TMEM182,
SCN3A, HUS1, CALCOCO1, TMEM176A, TMEM165, SLC11A2, ARID1A, PVALB, LSM14A, ODF2L, RANBP6, GUK1, RNASE9, KIAA0513, ZNF414, ADRA2C, CNPY2, CCDC182, TRIM69, IL4, CRISP2, PMS2, OLA1, ITPA, CDCP2,
PSMA6, DENND5A, RBMS2, TRIM55, YKT6, CCKAR, ZNF598, TMEM139, TMEM45B, SNX16, UBD, TBC1D22A, SSBP2, ATP6V0E1, TMEM52, OR5A1, ADAM21, NAA20, SGTA, EHD3, CCNB1IP1, VPS53, TLCD3A, HPGDS, SOX30,
FHIT, AGTR2, PPP4C, TMEM183A, LETMD1, PAQR8, RPS6KA6, NOVA1, CROCC2, RAB18, ALDH8A1, DNAJC25, PIGA, DNAH2, ACAP2, CPSF2, H2AC20, SLC25A2, OR5L1, COLEC12, HTR3A, TMEM212, UBXN2A, EGR2, SSPN,
CLDND1, ZBTB6, FAM246A, SNX12, ADAM30, CADM1, UBXN2B, FRMD4A, CWF19L2, NOX3, GSR, IFT38, NARS2, CLDN5, SYN1, RRAGD, SEL1L, IFT88, DNASE1L1, TXNRD3, TAFAZZIN, PARP14, APCDD1, NUDT16, GORASP2,
IFNGR2, DIDO1, PCDHB11, VBP1, CCL5, RMDN2, NR2E1, FTCD, PANK2, S100A5, AHSA1, VIPAS39, DESI2, ABCA7, NICOL1, CLEC4F, LINGO4, TREM1, CREB3L4, MC5R, TIMM8A, SEMA5A, NCF4, PTDSS1, TMEM267,
PNRC2, ELAPOR1, PNLIP, COMMD8, CALB2, FBXL15, PRPF4, CDC26, LEFTY1, LHPP, GDF5, RPP30, CRB1, IER3, NTRK2, TNS3, WT1, RFESD, GGCT, LRRC23, RBFA, SUCNR1, NANOS2, DIPK2B, PCDHA11,
ALDH1L1, BRD3, EXO1, CFAP144, CCDC80, DNAL1, ZFR2, NPPB, YTHDC2, CD79B, CEACAM21, CACNA1D, IL18BP, PTPRB, MKLN1, NKX1-1, OPN1MW3, GPNMB, EZH1, LSM12, ZNF878, ISX, GLTPD2, LAMP5, STX8,
CHERP, UNK, ACSL5, PCGF3, ZNF212, H3C13, SMIM13, MGST3, HES2, CMTM8, ACACA, CLEC4E, F5, ARHGEF12, GSDMD, KLHL42, RAB34, SSTR1, ACOT12, PGM5, CEP43, ZNF83, ZNF2, SERPINB7, VDR,
CELA3A, ZNF879, ZFP82, CEP112, ACTL6A, VWA3B, POSTN, RPL34, TMEM86B, GPR157, MFAP4, SLITRK1, MIIP, IQCF1, DDR2, PRKAR2A, VASP, TTC28, IZUMO1R, EXD1, TMEM208, ACOT9, OR5K4, CD40, OR2F2,
CCDC196, ERO1B, ZNF827, PXMP2, TMEM156, OGG1, CGNL1, CCR9, SLC71A2, ALG11, HIGD2A, NOP16, LRAT, RD3L, UBL4A, CRISPLD2, ANKRD22, BHMT, GLRA2, CEP55, INTS3, GFRA4, DOC2A, AGXT2, CELF4,
MINAR1, HAGHL, CCDC8, DPF1, DDX46, SUV39H2, ALKBH1, SLIRP, SCARA5, IMPACT, CNTN1, RIMBP2, SRD5A1, PCDHA6, BAK1, C1QC, SETDB2, ATP10D, PDE3B, UQCC6, CXCL17, CCDC169, POGK, AKT2, CDK5RAP3,
SH3TC2, IGFBP6, RUVBL1, PTPRE, FLAD1, WNT1, ACTR1B, TMEM123, CHD9NB, UPF3A, MOB3C, FBXO48, SLC49A4, RIMS3, LHX6, MORC2, TTLL13, IL23R, KCNJ5, LIFR, GPC2, STAG3, PRRG2, IPPK, KLF8,
ICOS, MLIP, MSR1, GINM1, CSTB, BTNL9, ZNF385C, TBCCD1, SPATA9, CXCR2, DNAJB11, GCNT7, SPATA3, OR6X1, DENND6B, IFT70B, XIAP, CALCB, CALD1, KCNT2, CCDC77, SCPEP1, C1QL2, MICOS13, AIFM1,
OLFML2A, DIP2B, ABCB8, IFRD1, RAD21L1, CCL19, OR4C6, SST, TAF1A, CRISPLD1, REG4, WWC2, RBM41, RPS6KA5, CLDN2, HSD17B7, HSFY1, PPP2R3C, CELA1, LMF1, MMP15, SLC16A11, BPNT1, CLEC5A, HAUS5,
LRPPRC, SVOPL, EDN1, ZFP3, BTN1A1, AGER, PGK2, GALT, NIPSNAP1, CFAP300, DEFB136, MMP19, PRMT9, CLDN12, BABAM1, PIK3C2B, PRDX1, PLAT, SHMT2, ZNF217, LY6K, AEBP1, CLSTN1, OR9Q2, SEC61G,
SHROOM3, GDAP2, WDR3, MRPS31, ZNF410, ATG16L1, CDK5, IL18, BCO2, CDCA3, USP5, IFT74, NEMP2, P2RY13, VPS39, IL18R1, POLR1A, LGMN, FERMT3, HOXD11, FLYWCH2, TMEM59, PCDHA10, AZGP1, PDK3,
N4BP2, ANGPTL2, OPRK1, OR13A1, ZMAT2, TWIST1, DNAJB13, HGFAC, FAM240B, SULT1A4, P3H4, AK1, CACNG6, OR10J5, CSF3R, RP1L1, CDC42BPA, ROS1, ZNF839, SLC12A1, OR52N4, PDIA4, MYMK, NXF3, ISG20,
DYNLT5, PIGS, GATA6, AAK1, PPM1J, LOC105378220, MIER1, DYSF, SCML4, M6PR, GALNT11, ARMH3, RP9, SYT14, EXOC3L2, KNSTRN, CR1, AHCY, UBAP1, ATAD1, COLEC10, PGBD5, MAD2L1BP, TREM2, ATOH7,
KRT8, MYL2, RAC2, UGT1A1, TMPRSS11D, SNRPB2, CEP19, PIGX, GAD1, HAND2, CCDC89, TBC1D14, UPB1, SPDYA, GBX2, ATP6V1G2, KCNIP4, TMEM45A, SCIMP, LRRC51, ZSCAN22, CATSPERT, CALML4, DHDH, SEPTIN8,
EXOSC2, LYPD8, PER3, IMMT, PLA2G3, TMCC3, SORBS2, SORD, MCRIP1, SACK1A, NR2C2, SMLR1, MRGPRG, CDKN2C, LRRCC1, MRPS14, ZC3H12D, HRNR, RBM25, CDCA7L, TMEM154, SENP7, PRR18, PGLYRP1, JAM2,
ASB9, SLC14A2, HORMAD2, GPAA1, SLC9C1, SPINK13, SLAMF1, PCDHGA7, VPS28, BCL2L1, MRPL58, NWD2, APBA1, STK32A, BMP15, DNASE1, LAX1, RANBP3L, ARL10, RRP1B, OPN5, CATSPERH, GCSH, PHACTR4, PPP3CA,
SULT1B1, OTOP1, CAPZA3, PLCZ1, TMEM275, UIMC1, WDR27, CD180, INTS7, DTL, HOXC4, TBC1D16, ANKK1, CCDC40, TRPA1, ARLN, SRPX, CST3, DNAJC10, SEC61A2, CHRDL2, HRCT1, PPP1R9B, ZNF488, GRAPL

Link: https://ncbi.nlm.nih.gov/gene/20852
